Organism: Mus musculus (genes given as human orthologs)
Source: Harmonizome dataset MPO Gene-Phenotype Associations
Set type: phenotype
Association: gene-phenotype associations from phenotyping studies of knockout mice
Measurement: association by various assays depending on phenotype

Genes (39):
- AMER1 (APC membrane recruitment protein 1)
- CCN2 (cellular communication network factor 2)
- CCN3 (cellular communication network factor 3)
- CDKN1C (cyclin dependent kinase inhibitor 1C)
- COL2A1 (collagen type II alpha 1 chain)
- CSF1R (colony stimulating factor 1 receptor)
- FGF18 (fibroblast growth factor 18)
- FGFR3 (fibroblast growth factor receptor 3)
- FH (fumarate hydratase)
- FOXC1 (forkhead box C1)
- GDF5 (growth differentiation factor 5)
- GHR (growth hormone receptor)
- GJA1 (gap junction protein alpha 1)
- HELLS (helicase, lymphoid specific)
- HOXD13 (homeobox D13)
- IGF1 (insulin like growth factor 1)
- IHH (Indian hedgehog signaling molecule)
- INPP5E (inositol polyphosphate-5-phosphatase E)
- LASP1 (LIM and SH3 protein 1)
- MMP14 (matrix metallopeptidase 14)
- NFIX (nuclear factor I X)
- NIPBL (NIPBL cohesin loading factor)
- NPR3 (natriuretic peptide receptor 3)
- PDS5A (PDS5 cohesin associated factor A)
- PKD1 (polycystin 1, transient receptor potential channel interacting)
- PKDCC (protein kinase domain containing, cytoplasmic)
- ROR2 (ROR family WNT receptor 2)
- RUNX2 (RUNX family transcription factor 2)
- SFRP2 (secreted frizzled related protein 2)
- SLC26A2 (solute carrier family 26 member 2)
- SP3 (Sp3 transcription factor)
- SRC (SRC proto-oncogene, non-receptor tyrosine kinase)
- SUCO (SUN domain containing ossification factor)
- TBX15 (T-box transcription factor 15)
- THRA (thyroid hormone receptor alpha)
- TMEM119 (transmembrane protein 119)
- TRPS1 (transcriptional repressor GATA binding 1)
- TWSG1 (twisted gastrulation BMP signaling modulator 1)
- ZEB1 (zinc finger E-box binding homeobox 1)

Set: delayed endochondral bone ossification
late onset of bone formation in bones that form from cartilage (Mammalian Phenotype Ontology, MP_0003419)
Link: http://www.informatics.jax.org/searches/Phat.cgi?id=MP:0003419
